SLC2A13 (Homo sapiens): relations recorded in curated interaction databases

SLC2A13 interacts with ATG9A (BioGRID) [PMID 33961781]; BLK (BioGRID) [PMID 33961781]; CYP4F2 (IntAct/BioGRID) [PMID 32296183]; FXYD6 (BioGRID) [PMID 32296183]; LAMP2 (BioGRID) [PMID 34079125]; NCR3LG1 (BioGRID) [PMID 33961781]; OPTN (IntAct) [PMID 32814053]; PLP2 (IntAct/BioGRID) [PMID 32296183]; PSEN1 (IntAct) [PMID 25893612]; RAB9A (BioGRID) [PMID 34079125]; RIC8A (IntAct/BioGRID) [PMID 32296183]; RIOK3 (BioGRID) [PMID 33961781]; TRIM67 (BioGRID) [PMID 36215168]; VIRMA (BioGRID) [PMID 29507755].